colonic disease
Homo sapiens, Rat Genome Database disease ontology annotations

A intestinal disease located in the colon.

Identifier: DOID:5353
Synonyms: colon disorder; colonic diseases
Parent terms: is a intestinal disease
Child terms with annotated genes: colitis (294); intestinal pseudo-obstruction (30); functional diarrhea (1); megacolon (121); shigellosis (5); diverticulitis of colon (2); sigmoid disease (1); functional colonic disease (21); Colonic Diverticulosis (2); Colorectal Neoplasms (4606)
Further genes annotated only to more specific terms: 4860
Evidence codes: IAGP association of genotype and phenotype; ISS sequence or structural similarity

Genes annotated directly (2):
- GHR (growth hormone receptor): IAGP PMID:19864451
- SAV1 (salvador family WW domain containing protein 1): ISS from MouseDO
